Factor: Baz2a (bromodomain adjacent to zinc finger domain, 2A)
Species: Mus musculus
Database: ChIP-Atlas target genes
Method: ChIP-seq peaks within 1 kb of the transcription start site, averaged over public experiments; at most 1,000 genes are listed

Genes ranked by mean peak score (2):
Oasl1, Crebzf
